Gene set: chromosome, centromeric core domain
Species: Homo sapiens
Database: Enrichr library Jensen COMPARTMENTS
Set type: proteins located in a subcellular compartment
Resource: http://compartments.jensenlab.org/

Genes (55):
BDP1, CENPA, CENPB, CENPC, CENPH, CENPI, CENPK, CENPM, CENPN, CENPP, CENPS, CENPW, CETN1, CETN2, CETN3, CNP, DAXX, DIAPH3, DSN1, FOXL2, GTF3C1, H2AC17, H2AC18, H2AC20, H2AC8,
H2AZ1, H2BC21, H3C12, H3C3, H3C6, H4C1, H4C11, H4C12, H4C13, H4C14, H4C15, H4C16, H4C2, H4C3, H4C4, H4C5, H4C6, H4C8, H4C9, HJURP, MAT2A, MIS12, MIS18BP1, MTM1, OIP5,
RACGAP1, RBBP4, SCN10A, SGO1, ZW10
